Organism: Caenorhabditis elegans
Source: Alliance of Genome Resources curated wild-type expression

Genes expressed here (47):
- flp-13 (SPSAVPLIRF-amide): (Nematoda Life Stage, in situ reporter) PMID:33378642
- lin-29 (C2H2-type domain-containing protein;Zinc finger transcription factor lin-29): (L4 larva Ce, expression assay) PMID:30599092; (adult Ce, expression assay) PMID:30599092
- ceh-100 (Homeobox domain-containing protein): (L4 larva Ce, expression assay) PMID:32814896
- glr-6 (Glutamate receptor ionotropic, kainate 2;Ionotropic glutamate receptor C-terminal domain-containing protein): (Nematoda Life Stage, in situ reporter) PMID:11222641
- glr-3 (Glutamate receptor ionotropic, kainate glr-3): (Nematoda Life Stage, in situ reporter) PMID:11222641
- madd-4 (Protein madd-4): (Nematoda Life Stage, in situ reporter) PMID:22014523
- ceh-88 (Homeobox domain-containing protein): (L4 larva Ce, in situ reporter) PMID:32814896
- ins-1 (Insulin-like peptide INSL5): (Nematoda Life Stage, in situ reporter) PMID:35017611
- ceh-89 (Homeodomain-only protein): (L4 larva Ce, expression assay) PMID:32814896
- unc-46 (Lysosome-associated membrane glycoprotein 5): (Nematoda Life Stage, in situ reporter) PMID:33378642; (Nematoda Life Stage, in situ reporter) PMID:27740909
- ceh-48 (One cut domain family member): (L4 larva Ce, in situ reporter) PMID:32814896
- ceh-41 (Homeobox domain-containing protein): (L4 larva Ce, in situ reporter) PMID:32814896
- ceh-21 (Homeobox protein ceh-21): (L4 larva Ce, in situ reporter) PMID:32814896
- ceh-32 (Homeobox protein ceh-32): (L4 larva Ce, expression assay) PMID:32814896
- eat-4 (Major facilitator superfamily (MFS) profile domain-containing protein;putative vesicular glutamate transporter eat-4): (Nematoda Life Stage, in situ reporter) PMID:24243022; (Nematoda Life Stage, in situ reporter) PMID:33378642; 1 more
- gpa-14 (Guanine nucleotide-binding protein alpha-14 subunit): (Nematoda Life Stage, in situ reporter) PMID:10192394
- unc-5 (Netrin receptor unc-5): (Nematoda Life Stage, in situ reporter) PMID:10631179
- ceh-44 (Homeobox protein cut-like ceh-44): (L4 larva Ce, expression assay) PMID:32814896
- mgl-2 (G-protein coupled receptors family 3 profile domain-containing protein): (Nematoda Life Stage, in situ reporter) PMID:31015396
- mgl-3 (G-protein coupled receptors family 3 profile domain-containing protein): (Nematoda Life Stage, in situ reporter) PMID:33378642
- nlp-22 (Neuropeptide-Like Protein): (Nematoda Life Stage, in situ reporter) PMID:24301180
- dop-2 (Dopamine receptor 2): (Nematoda Life Stage, in situ reporter) PMID:14568548; (Nematoda Life Stage, in situ reporter) PMID:33378642
- lgc-50 (Ligand-gated ion channel 50): (Nematoda Life Stage, in situ reporter) PMID:34388373
- zag-1 (Zinc finger E-box-binding homeobox protein zag-1): (L4 larva Ce, in situ reporter) PMID:32814896; (Nematoda Life Stage, in situ reporter) PMID:30291162
- frpr-4 (G-protein coupled receptors family 1 profile domain-containing protein): (larva Ce, in situ reporter) PMID:26571132; (Nematoda Life Stage, in situ reporter) PMID:26571132; 1 more
- ceh-74 (Homeobox domain-containing protein): (L4 larva Ce, in situ reporter) PMID:32814896
- ins-3 (putative insulin-like peptide beta-type 3): (Nematoda Life Stage, in situ reporter) PMID:19875417
- tax-6 (Serine/threonine-protein phosphatase 2B catalytic subunit): (Nematoda Life Stage, in situ reporter) PMID:11879652
- ceh-30 (Homeobox protein ceh-30): (L4 larva Ce, in situ reporter) PMID:32814896
- ins-4 (putative insulin-like peptide beta-type 1): (Nematoda Life Stage, in situ reporter) PMID:19875417
- ceh-58 (Homeobox domain-containing protein): (L4 larva Ce, expression assay) PMID:32814896
- ttx-7 (Inositol monophosphatase ttx-7): (Nematoda Life Stage, in situ reporter) PMID:17158747
- ceh-39 (Homeobox protein ceh-39): (L4 larva Ce, in situ reporter) PMID:32814896
- lim-7 (LIM/homeobox protein lim-7): (L4 larva Ce, in situ reporter) PMID:32814896
- ceh-8 (Homeobox domain-containing protein;Homeobox protein ceh-8): (L4 larva Ce, expression assay) PMID:32814896
- glr-1 (Glutamate receptor 1): (Nematoda Life Stage, in situ reporter) PMID:33378642
- lin-41 (Protein lin-41): (Nematoda Life Stage, expression assay) PMID:35622497
- ceh-20 (Homeobox protein ceh-20): (L4 larva Ce, expression assay) PMID:32814896
- gcy-2 (pseudo): (Nematoda Life Stage, in situ reporter) PMID:33378642; (Nematoda Life Stage, in situ reporter) PMID:16547101
- ser-2 (G-protein coupled receptors family 1 profile domain-containing protein;Tyramine receptor Ser-2): (Nematoda Life Stage, in situ reporter) PMID:15569254; (Nematoda Life Stage, in situ reporter) PMID:14568548
- ceh-82 (Homeobox domain-containing protein): (L4 larva Ce, in situ reporter) PMID:32814896
- ser-1 (G-protein coupled receptors family 1 profile domain-containing protein): (Nematoda Life Stage, in situ reporter) PMID:17443782; (Nematoda Life Stage, in situ reporter) PMID:27151641
- ceh-38 (Homeobox protein ceh-38;One cut domain family member): (L4 larva Ce, in situ reporter) PMID:32814896
- magi-1 (Guanylate kinase;Membrane-associated guanylate kinase, WW and PDZ domain-containing protein 2;PDZ domain-containing protein): (Nematoda Life Stage, in situ reporter) PMID:19551147
- acc-2 (Acetylcholine-gated chloride channel subunit acc-2): (Nematoda Life Stage, in situ reporter) PMID:26705699; (Nematoda Life Stage, in situ reporter) PMID:33378642
- mig-10 (Abnormal cell migration protein 10): (Nematoda Life Stage, in situ reporter) PMID:23028145
- glr-2 (Glutamate receptor 2): (Nematoda Life Stage, in situ reporter) PMID:11222641; (Nematoda Life Stage, in situ reporter) PMID:33378642; 1 more

Structure: RIAR
Ring interneuron, many synapses
Identifier: WBbt:0003958
Parent terms: is a lateral ganglion right neuron; is a head neuron; is a RIA
